# HOXD13 (homeobox D13)

Organism: Homo sapiens
Source: ChEA3 tissue library, endocrine glands
Content: genes co-expressed with the factor in samples of this tissue

Co-expressed genes (300):
TFAP2D, MTCO3P10, OR10A3, MTND2P18, CUL4AP1, RP11-179G8.1, PUDPP3, MTND1P35, MRGPRX4, RP11-279E1.1, VN1R8P, DEFB115, AC019178.2, OR4V1P, KRTAP21-4P, RP11-702C7.2, OR5M14P, HOXD12, HCFC2P1, HIGD1AP2, AC004062.2, RP11-157E21.3, RP11-747E23.1, BNIP3P2, CTD-2345H1.1,
CARS1P1, RBMX2P5, SLC20A1P3, AP000889.2, RP13-313G19.2, AC013442.1, VN1R74P, AC010967.1, KB-1582A10.1, RP11-617O8.1, OR2G2, RRM2P4, LRRC34P2, NDUFS5P6, RP11-432M8.10, RP11-662I13.1, RP4-657M3.2, XTBD1P3, RP1-21P18.1, RP11-33E15.1, TAAR2, NR1H5P, RPL12P48, RP11-252O18.2, RP11-385N17.3,
MTCYBP8, RP11-56P9.6, KRTAP9-9, ADAM24P, OR10J8P, OR1D4, OR4K15, DUX4L12, RPL13AP, TPT1P8, IGHVII-30-1, NDUFS5P3, KRTAP4-3, FUNDC2P3, RP11-573G6.2, OR3B1P, PRAMEF33, CTD-2272G21.1, OR5AP2, DUX4L13, OR2AS1P, USP17L21, RP4-539M6.18, CCNJP1, TRMT112P4,
CTD-2151L9.2, OR4K16P, CRYGA, AC004866.3, RP11-38O14.6, RP11-111A24.1, AC009518.3, RP4-724P12.2, CTC-360J11.5, MRM3P1, RP11-63N3.2, RP11-440L16.1, OR4X2, UBE2V1P11, OR2B4P, COX6CP3, DUX4L10, DUX4L11, DUX4L14, DUX4L15, OR12D1, RP11-408E1.1, CTD-2151A2.2, RP11-403N16.5, RP11-560L11.1,
GS1-383H3.6, RP11-457D20.1, OR6N1, XXBAC-BPG299F13.16, HIGD1AP4, GAPDHP57, CD24P2, OR52A1, TOMM22P3, GS1-410F4.5, GRAMD4P4, RP11-1217F2.18, OR4P4, OR51A8P, RP11-315O8.1, AE000658.25, ECM1P2, VN1R9P, RP11-191A15.2, GAPDHP26, IFNA12P, RP11-505K1.1, RP4-800O15.3, BRWD1P1, OR4D11,
RP11-681H10.1, RP11-688D15.2, RP11-157E21.2, RP11-21C4.4, OR2M4, CTD-2545G14.2, MTND6P17, MTCO3P1, RP11-378N18.1, RP11-274M17.2, ARL2BPP1, FTHL17, MSRB1P1, AC098817.5, RP11-598F17.2, UBE2V1P4, RP11-56P9.4, RP11-149P14.1, FRG2MP, NDUFS5P2, OR4T1P, MTND1P26, OR6C5P, AC114973.1, MTCYBP13,
NRBF2P1, OR4A11P, OR5BN2P, OR8J1, FAM8A2P, MOB1AP2, CLUHP11, AC104843.4, RP11-626I20.2, OR10K2, PCNPP2, RP11-75A5.1, AC005034.2, RP3-364H10.1, TRIM60P16, HNRNPRP2, KRTAP19-2, OR4R3P, RP11-144A16.5, RP11-163O19.1, RP11-29A2.1, RP13-146A14.1, UBTFL10, OR4Q2, RP11-305F5.2,
OR5L2, RP11-378I6.3, RPL12P45, AC005741.2, RPS21P8, MRPS16P1, AC138647.1, RP11-323I14__A.1, RP1-32I10.11, RP11-296C13.1, OR4R2P, MTND1P30, RP11-432M8.6, FRG2IP, POLR3KP2, RP11-313I2.13, RP11-569H17.1, RP11-269M20.2, AC005178.1, RP11-107P7.1, MTND4LP18, RP11-17M15.4, VN1R70P, NDFIP1P1, MTND1P33,
IGLVIV-66-1, AC009500.2, CTB-14A14.1, RP11-1267H10.1, CTD-2535P7.1, PPP1R1AP2, BSNDP4, RP4-614C10.5, AC114814.2, CNN2P11, HAUS8P1, OR7G15P, OR8K4P, RP11-1360M22.10, RP11-162D9.1, RP11-515C16.7, RP11-593F5.1, SRD5A1P1, SSX19P, RP1-197J16.1, RPS29P24, RPS29P25, TOMM22P4, RP11-272J7.6, RP4-813F11.3,
OR4A42P, RP11-388E23.4, RP11-621H8.1, RP11-10A7.1, RP11-16F15.4, MTND3P13, IGLVIV-53, RP11-180I4.1, RP11-753E22.3, SSU72L3, SIGLEC27P, OR10AK1P, GARS1P1, MTND4LP31, OR7E33P, RP11-272G22.3, FAM90A6P, KRTAP9-8, MED28P5, MED6P1, OR8H1, RP11-291O7.1, SOCS2P1, GSG1L2, RP11-313I2.8,
KRTAP15-1, RP11-22C8.1, ELL2P4, AC083939.1, IGKV3-31, MTND6P14, RP1-281E18.1, RP1-91N13.1, RP11-932O9.3, RP11-601I15.1, RP11-244C20.2, RP11-468N14.10, RP11-421N10.1, OR52E3P, OR6U2P, SLC25A20P1, RP11-533K11.1, RP3-419C19.3, RP11-344N17.9, NF1P3, OR4C1P, OTX2P1, RBM22P12, AC007064.29, AGGF1P9,
AC010468.3, RP11-600G3.1, RP11-757O6.7, RP11-535I24.2, RP11-782E2.2, RP11-24P24.1, RP11-216P16.7, BTBD7P2, AGGF1P7, PRSS58, CYCSP20, RP11-432M8.17, MARK2P10, RP11-215I16.1, MTND6P2, RP1-43O17.1, MRPL35P4, RP11-286H14.2, RP11-472F21.1, DUXAP6, AC010655.1, RP4-590F24.1, RP11-340M11.1, KRTAP19-4, OR4C50P
